gene conversion at mating-type locus
Candidozyma auris, Gene Ontology annotations

The conversion of the mating-type locus from one allele to another resulting from the recombinational repair of a site-specific double-strand break at the mating-type locus with information from a silent donor sequence. There is no reciprocal exchange of information because the mating-type locus copies information from the donor sequence and the donor sequence remains unchanged.

Identifier: GO:0007534
Synonyms: strand invasion involved in gene conversion at mating-type locus
Parent terms: is a mitotic recombination; is a gene conversion; part of mating type switching
Aspect: biological process
Evidence codes: IEA electronic annotation

Genes annotated directly: acts upstream of or within, IEA (7):
- B9J08_002929
- B9J08_003740
- B9J08_004166
- B9J08_004568
- B9J08_004791
- B9J08_005310
- B9J08_005515
